ZNF337-AS1
Homo sapiens, Enrichr library lncHUB lncRNA Co-Expression

Set type: genes whose expression correlates most with the named gene across public RNA-seq samples
Resource: https://amp.pharm.mssm.edu/lnchub/

Genes (100):
- AGAP4 (ArfGAP with GTPase domain, ankyrin repeat and PH domain 4)
- AGAP5 (ArfGAP with GTPase domain, ankyrin repeat and PH domain 5)
- AGAP6 (ArfGAP with GTPase domain, ankyrin repeat and PH domain 6)
- ANKS3 (ankyrin repeat and sterile alpha motif domain containing 3)
- ANKZF1 (ankyrin repeat and zinc finger peptidyl tRNA hydrolase 1)
- APBB3 (amyloid beta precursor protein binding family B member 3)
- ARGLU1 (arginine and glutamate rich 1)
- C2orf92 (chromosome 2 open reading frame 92)
- CCDC14 (coiled-coil domain containing 14)
- CCDC191 (coiled-coil domain containing 191)
- CCDC66 (coiled-coil domain containing 66)
- CCNL2 (cyclin L2)
- CDK5RAP3 (CDK5 regulatory subunit associated protein 3)
- CENATAC (centrosomal AT-AC splicing factor)
- CEP95 (centrosomal protein 95)
- CHKB-CPT1B (CHKB-CPT1B readthrough (NMD candidate))
- CLHC1 (clathrin heavy chain linker domain containing 1)
- CLK1 (CDC like kinase 1)
- DMTF1 (cyclin D binding myb like transcription factor 1)
- FAM156A (family with sequence similarity 156 member A)
- FAM156B (family with sequence similarity 156 member B)
- FAM193B (family with sequence similarity 193 member B)
- FNBP4 (formin binding protein 4)
- GIGYF1 (GRB10 interacting GYF protein 1)
- GNRH1 (gonadotropin releasing hormone 1)
- GOLGA6L4 (golgin A6 family like 4)
- INTS3 (integrator complex subunit 3)
- KAT2A (lysine acetyltransferase 2A)
- KHDC4 (KH domain containing 4, pre-mRNA splicing factor)
- L3MBTL1 (L3MBTL histone methyl-lysine binding protein 1)
- LUC7L (LUC7 like)
- LUC7L3 (LUC7 like 3 pre-mRNA splicing factor)
- LY6G5B (lymphocyte antigen 6 family member G5B)
- MAN2C1 (mannosidase alpha class 2C member 1)
- MATCAP1 (microtubule associated tyrosine carboxypeptidase 1)
- MSANTD2 (Myb/SANT DNA binding domain containing 2)
- MSH5-SAPCD1 (MSH5-SAPCD1 readthrough (NMD candidate))
- NEIL1 (nei like DNA glycosylase 1)
- NPIPA1 (nuclear pore complex interacting protein family member A1)
- NPIPA2 (nuclear pore complex interacting protein family member A2)
- NPIPA3 (nuclear pore complex interacting protein family member A3)
- NPIPA5 (nuclear pore complex interacting protein family member A5)
- NPIPA7 (nuclear pore complex interacting protein family member A7)
- NPIPA8 (nuclear pore complex interacting protein family member A8)
- NPIPA9 (nuclear pore complex interacting protein family member A9)
- NPIPB11 (nuclear pore complex interacting protein family member B11)
- NPIPB12 (nuclear pore complex interacting protein family member B12)
- NPIPB13 (nuclear pore complex interacting protein family, member B13)
- NPIPB2 (nuclear pore complex interacting protein family member B2)
- NPIPB3 (nuclear pore complex interacting protein family member B3)
- NPIPB4 (nuclear pore complex interacting protein family member B4)
- NPIPB6 (nuclear pore complex interacting protein family member B6)
- NPIPB7 (nuclear pore complex interacting protein family member B7)
- PAXBP1 (PAX3 and PAX7 binding protein 1)
- PCED1A (PC-esterase domain containing 1A)
- PILRB (paired immunoglobin like type 2 receptor beta)
- PJVK (pejvakin)
- PNISR (PNN interacting serine and arginine rich protein)
- POGZ (pogo transposable element derived with ZNF domain)
- PRKRIP1 (PRKR interacting protein 1)
- RBM33 (RNA binding motif protein 33)
- RBM39 (RNA binding motif protein 39)
- RBM5 (RNA binding motif protein 5)
- RBM6 (RNA binding motif protein 6)
- SAPCD1 (suppressor APC domain containing 1)
- SETD4 (SET domain containing 4)
- SFSWAP (splicing factor SWAP)
- SH2B1 (SH2B adaptor protein 1)
- SNRNP70 (small nuclear ribonucleoprotein U1 subunit 70)
- STK36 (serine/threonine kinase 36)
- STX16 (syntaxin 16)
- SUGP2 (SURP and G-patch domain containing 2)
- TAF1C (TATA-box binding protein associated factor, RNA polymerase I subunit C)
- TIA1 (TIA1 cytotoxic granule associated RNA binding protein)
- TNRC6A (trinucleotide repeat containing adaptor 6A)
- TRIM52 (tripartite motif containing 52)
- TRMT10B (tRNA methyltransferase 10B)
- TTLL3 (tubulin tyrosine ligase like 3)
- TUBGCP6 (tubulin gamma complex component 6)
- WDR27 (WD repeat domain 27)
- WDR73 (WD repeat domain 73)
- ZMAT1 (zinc finger matrin-type 1)
- ZNF133 (zinc finger protein 133)
- ZNF177 (zinc finger protein 177)
- ZNF182 (zinc finger protein 182)
- ZNF224 (zinc finger protein 224)
- ZNF23 (zinc finger protein 23)
- ZNF26 (zinc finger protein 26)
- ZNF266 (zinc finger protein 266)
- ZNF334 (zinc finger protein 334)
- ZNF337 (zinc finger protein 337)
- ZNF354B (zinc finger protein 354B)
- ZNF514 (zinc finger protein 514)
- ZNF559-ZNF177 (ZNF559-ZNF177 readthrough)
- ZNF692 (zinc finger protein 692)
- ZNF783 (zinc finger protein 783)
- ZNF789 (zinc finger protein 789)
- ZNF83 (zinc finger protein 83)
- ZNF84 (zinc finger protein 84)
- ZNF862 (zinc finger protein 862)
